Organism: Homo sapiens
Source: Harmonizome dataset CTD Gene-Disease Associations
Set type: disease
Association: gene-disease associations by manual literature curation
Measurement: association by literature curation

Genes (2299):
G6PD CAT HMOX1 CDKN1A CASP3 IL1B IL6 TNF BCL2L1 GSR FOS GSTP1 DDIT3 ICAM1 TGFB1 SOD2 CCL2 BAX TP53 EGR1 MAPK8 ABCC2 CXCL8 GCLM NQO1
AKT1 NFKBIA RELA PARP1 TNFSF10 MAPK1 ALB IFNG JUN TXNRD1 CYP1A2 MAPK3 ODC1 MMP2 GADD45A MYC SOD1 IL10 VEGFA BCL2 PTGS2 NFE2L2 NOS2 MAPK14 IL1A
CYP1A1 COL1A1 IGF1 CYP2E1 CLU CEBPB CASP7 ATF3 MAFF HSPA1A HSPB1 GPX1 CASP9 VCAM1 CYP3A4 SQSTM1 GDF15 SLC2A3 PCNA GCLC HSPA1B STAT3 FAS NR0B2 CASP8
CCND1 TRIB3 HSPA5 GSTT1 NFKB1 EGF SERPINE1 CCN1 FOSL2 BIRC5 FN1 PPP1R15A MT1A HSP90B1 DUSP1 ABCB1 CYP2C9 LDLR ID2 MAPK9 UCP2 EGFR GSTA2 SPP1 TIMP1
ABCC3 HIF1A STAT1 CYP2D6 SLC7A11 PPARG ASNS XIAP NR3C1 COL3A1 PGD MPO SLC3A2 F3 MMP9 ACAT1 GSK3B CALR ACTB CDKN2A NOS3 APP CXCL2 PMAIP1 MTHFD2
GAPDH MMP3 EPHX1 FOSL1 GJA1 PDGFRA TNFRSF10B UBC UBE2C GFAP CFLAR CYP1B1 NINJ1 ABCC4 SRXN1 ALDH1A1 AFP CCNB1 MDM2 TK1 ABCC1 CDK1 BIRC3 EIF4EBP1 TGFBI
SOD3 SAT1 NUPR1 GSTM1 PCK1 CCNE1 XBP1 LYN MKI67 CTSB SP1 HSPA8 CCN2 GPT JUNB FGG HMGCR UNG ETS2 CASP6 DDIT4 APOE VIM PTK2 CDKN1B
COL1A2 KIF23 UGT1A1 EIF5 PRDX1 HMMR PPARA AURKA CCNB2 CCND3 ZFP36 MAP1LC3B CAPG HSPD1 TAGLN CYCS IL4 CTH ABCC5 ALAD SRC TXN ACTA2 BID ENO1
TJP1 LOX LCN2 IGFBP1 BTG2 HBEGF H2AX APOA1 TOP2A BAD TF EDN1 IGF1R CSF2 SERPINB2 XDH TIMP3 PLK1 CDC25B GPX2 THBS1 ETFB CDA ADM DNAJC3
LIF GADD45B CCNG1 TSC22D3 BCL2L11 GSTA4 PIR ALDH6A1 ABCG2 ARG2 B2M LSS PRDX6 SPDL1 CDH1 GLRX GPX4 CXCL1 CDH11 BRCA1 BAK1 ASS1 ALPL FLT1 NDRG1
HERPUD1 SNCA BMP4 MT1X CBS AHR DUSP5 MMP1 COL5A2 CUX1 SRSF7 HAVCR1 KLF6 IGFBP5 HMGCS1 PRNP LDHB UGT1A6 IL12B SLC30A1 RPS6 ABCB11 ASAH1 SCARB1 CD44
CEBPD CX3CL1 TIMP2 SYNCRIP MAP3K5 DPP4 BNIP3 CTSD H4C3 TNFAIP3 AGT MXD1 NR2F2 SERPINE2 PIM1 OSGIN1 GSTK1 AIFM1 ITGB1 TNFRSF11B PLOD2 BCAT1 SLC11A2 RB1 CTTN
CCS PRKCD CD86 ID3 KLF9 CCL5 CHUK F2 ACACA TERT ABHD4 HNF4A MAP2K2 KEAP1 ACHE ELOVL6 TPP1 IER3 GSTA1 RGS16 DNMT1 CDC6 ALDOA NFKBIE MT2A
IGFBP3 TXNIP POR NES ANXA1 IFRD1 MGST1 E2F8 FGA RRAS2 PRDX3 LMNA ESD GPAT3 CDH2 GOT1 GSTA3 ENTPD5 TP53INP1 CHAC1 IDI1 PTTG1 FMO1 SELE ERCC5
MAP2K1 ALAS1 AQP1 SLC2A1 PDIA4 MB ZFP36L2 SIK1 EIF2AK2 OAT AKR1B1 BNIP3L CDK2 E2F1 FDFT1 KIFC1 BACH1 HGF TUBA1A MAPT MGMT ADORA1 RBM3 ATF4 ERBB3
PDGFA MT1G CDC14B GPNMB GAS6 CAV1 CREBBP BHMT PROCR JUND COL4A1 ITGB5 KYNU WIPI1 INHBE HRAS TFRC MACF1 PC HPX DHRS4 TGFBR2 CREB1 MARCKS ARG1
WTAP SCD AP1S1 CSTF3 MAP2K6 CDKN2C MSH2 PPARGC1A ADD3 JAK1 S100A8 H1-10 CP MVP APAF1 EPO ANXA2 APEX1 ALAS2 AHNAK PHB1 VLDLR RPL5 AK4 ERP29
AMPD3 MAFG LTB CTNNB1 NOS1 HSF1 NR4A1 FABP1 DIABLO HMGA1 RAF1 HPRT1 MRPS6 HDAC1 ADIPOR2 PPIA IL2 RRM2 IRS1 HMGB2 BHLHE40 SLC1A2 RIOK3 KRT8 FOXO1
HBB CDO1 SDC2 HSPA4 EIF3A VCL CCL3 CCNA2 DSC2 RPS3A TNNC1 MCM2 ZWINT MCM7 FDPS LY96 MKNK2 MMP19 CRIP1 CRP CYP2B6 GSS HPN GLG1 PHLDA1
SERINC3 COL4A2 SGK1 GATA4 DNAJB1 TSC22D1 IKBKB GCH1 F2R PRLR SESN1 CXCR4 CD36 PLEKHO1 LITAF SOX4 IFIT1 AQP3 PLAUR ERBB2 SLC22A8 FKBP5 RETSAT PALLD EIF2A
CTSL MR1 FBP1 WEE1 CHEK1 TRAF6 LAMC1 FAH BLM BGN SQLE DHFR N4BP2L2 IFI35 AQP11 DARS1 EPN2 EIF4A1 IRF9 CPT1A RAD50 PCK2 FGF2 PRDX2 STAB1
C3 FASLG GADD45G ACOX2 ADAMTS1 FYN IVNS1ABP INS SPARC RETREG1 HSD17B2 AKT2 CD9 CFI CHKA RACK1 PAFAH1B1 E2F2 CD55 IGFBP4 CES2 EIF3M MITF PIK3R1 LGALS3
DRAM1 COL2A1 CD59 TRAF2 P4HA1 HSPA9 SCG5 E2F5 KIF5B NR1D1 CKS2 ACO1 STAR TBXAS1 CALM1 SESN2 RGS2 LDHA SERPINA3 EEF1G DAPK1 PKLR IL6ST TFR2 GOSR2
IER2 SERPINH1 SRM CDC42 MCM4 NCF2 TFDP1 ANLN UCHL1 TJP3 HGD TFF2 TAF5L CDC20 MCAM PSRC1 DNAJB4 MCM5 SERPINB8 SERPINB1 SMOX TSC2 TSHZ1 FMO5 CYBA
CXCL10 DNAJA1 GEM OGDH JAK2 POLD4 GALM TARS1 CRYM HINT1 HEBP2 APOB GSTZ1 MAP2K4 HTRA1 NFIX KDR ANXA3 BIRC2 AXL MTOR ABCA1 ACSL1 ATP1A1 NEK1
PRR13 BTBD2 PLK2 KCTD12 AADAT DHX9 CYP24A1 FADS2 EPAS1 MAPK10 HNRNPA2B1 TSHB CKB UGT1A10 NAV2 MARCKSL1 SQOR ACOT7 SORD CENPE SUZ12 ACOX1 CCR2 GSN CSF1R
AKR1B10 CYP3A5 APOM MAPK12 INSIG1 IL1RN GPX3 YWHAE NGF MAGOH PDP1 DPYSL3 RPS6KA2 BAAT SRSF3 PTPRO IQGAP1 SEPHS2 PYGL ECT2 PTGR1 CITED2 UGT1A8 VNN1 NRP1
DHCR7 PFN2 FXYD5 NABP1 IDO1 IQGAP2 GALNS KDM5A C2CD2 DPYD NDRG2 GGT1 LRP8 CLIC1 CBLB CCPG1 IMPA2 CANX AKAP12 PON1 PTEN IL5 MMP13 HSPE1 TAP1
SLC31A1 PGK1 CBR1 CDKN1C CYP2C19 HEYL PINK1 IFI44 SP3 BMP1 FSCN1 COL8A1 ST13 CCND2 AURKB BDNF NFKBIZ NREP SPTBN1 PER1 FOLR1 LCAT GATA6 MMP14 ITGA3
PECR FANCI SLC7A7 SLC46A1 ITPR3 ITGA6 TYMP IGFBP6 SFPQ KRAS CCNE2 STARD13 SMC6 PDIA3 CTSK COL18A1 GATM ACAT2 PON2 GCHFR PTMS SPSB1 RPL23 PTPN1 CCNF
CD74 ABCB4 SLC22A6 BMP2 TPM1 SLC5A3 RGS1 CRISPLD2 QSOX1 MT1H LAPTM5 MCL1 DCAF8 NAA38 VWF RRM1 PRKDC CBR3 TCF4 MYB CD14 SLC2A2 SLC4A1 CXADR EREG
HSPB8 AGR2 DGAT2 TTC3 BCAR3 KCNH2 TM4SF5 PDK4 EGR2 PJA2 CTSC SP4 FZD2 PCDH7 RBPMS SRGN ADIPOQ S100A10 PRKCZ S100A9 G6PC1 NBN CTNNA1 SHMT1 HNRNPH1
DPYSL2 MRC1 MSN CENPF SLC22A2 THYN1 COPE SELP IFNB1 KLF5 STC2 UCP1 LEP CXCL12 C1S PDIA6 CCL20 PDGFRB SEC14L2 RRAGD SUOX CDK4 NPC2 NCAPG2 PDLIM7
TXNRD2 FASN HAMP SLC22A7 CD68 PLCG1 CASP1 PDGFB CDC25A SERPINC1 SLC20A1 TMSB4X RFC4 AHSG SMC4 RRM2B SELENOW FOXA1 CYP2S1 LAMA5 RAB31 HSPH1 UGT1A7 TNNT1 GGPS1
PIK3R2 CUL4A MORF4L2 LYZ H3-3B CALD1 KIF15 ITIH3 ASPH IER5 IFITM1 TIA1 CDC25C PRKCE PKM RAD51 XRCC3 IGFBP7 TGFBR1 H1-0 RPS19 CLDN1 PA2G4 MDK HSD11B2
PHGDH GSTO1 RBP1 GRN PER2 GJB1 IDH1 KLF10 CEBPA BCLAF1 LAMB3 BTG3 GRB10 LGALS3BP ACKR3 FDXR ADK ELF3 USP2 EPHX2 MMP12 VDAC1 BCL6B ATP6V0D2 AHSA1
PAIP1 SEPHS1 HBS1L ARNT PTGS1 PDXK KCNN4 C5 PDK1 PSAT1 PTP4A1 MT3 CYBB SLC7A5 ANXA5 SIRT1 GCNT3 USP9X FAT1 KIF3A ST6GAL1 KPNA3 DEPP1 SMTN FBLN1
ISG20 SERPINA10 ADD1 DUSP6 PTGES NPPB TLR2 ROCK1 EPHA2 SDF2L1 ACTG2 ALDH7A1 CSRP1 PGF ACO2 DMTN SUN2 NMNAT3 LGR5 CSNK1E ABHD14B CDKN2B ID1 PEBP1 ERCC2
SULF2 PLAGL1 APCS NUCB2 SERPING1 GSTM2 PRKCA ANGPTL4 PSMB9 TUBA1C AARS1 DCBLD2 MPST CDKN3 ITGAM TMSB10 LCK TALDO1 MFSD11 PGS1 DCSTAMP PUM2 MAP3K12 STBD1 SLC25A33
ARL4C H2BC5 HEXA IGFBP2 STAT6 PLK3 CA3 GSTA5 S100A4 EHHADH NFAT5 ZFP36L1 CD47 FGB SMAD2 ENDOD1 BTF3 UCK2 ATP6AP2 CHEK2 SLC2A4 EDIL3 PPDPF CREM GAD1
DLGAP5 H1-2 MAP2K3 BMP6 TFPI ME1 CFTR ERCC1 SELENOP G0S2 APOA4 SLC4A7 TRAF5 CTPS1 ATXN1 GNL3 AACS MBNL1 RAB4A TNIK ALDH3A2 NR5A2 TXN2 SMAD4 GLUD1
PARK7 SLPI ATF2 TNFRSF1B SOCS3 PLAT ATP7A LRP1 S100A11 CEBPG ECHS1 XPA RTN4 ARHGDIA OCLN GRK3 TMEM158 CENPK CENPU TAF1D YARS1 CLTC IRF3 COPS5 CERS4
MICALL2 AREG NCF1 NOX4 TLR4 CRYAB ENO3 IKBKG KLHL24 PGAM1 MCM10 HPGDS ABLIM1 EEF1D UBE2L3 PPRC1 SARDH CABLES1 SLC26A4 GSPT1 ESM1 ZYX ARHGAP18 CES1 SHC1
KYAT3 KCTD14 SLC40A1 IFI16 MAP4K5 ACADM EIF2S1 DIO2 THOC1 ASB1 FHL2 ANPEP IFIT3 DECR1 AKR1C2 UBA52 SSR3 CRYL1 AJUBA DDX3X EEF2 ITGAV BLVRB CLCA1 CD52
APOH CX3CR1 CD274 CLGN RRS1 TNFRSF12A MBP FEN1 RASSF1 SREBF1 RARS1 GALNT11 CUTC LIPH DMXL2 TSPAN3 HMGB1 CKM RNASEH2A MAP4 ANP32E GRINA FLNC TCF3 TRIB2
ATP2A1 PLP2 HES6 RHOQ GLS2 ARHGEF7 BLNK ITGA5 SLC27A2 RPSA PLA2G7 BBOX1 SLC13A2 FBXO30 RBM39 TRPV6 HPCAL1 VAT1 SLC25A16 SLC29A1 TMED4 CSTB MYO1C TPCN2 WT1
MEP1B OAS3 UTP20 AGER ACE PRC1 KITLG HFE GART ATP5PO ITIH4 TNS3 TCF7L2 STK17B SULT2A1 FOXO3 APOA5 CACYBP RPS7 MYO5A DBI MVD ACP5 SFN IL1R1
CHIC2 CTSA COPS4 KLF1 ARHGAP45 CD109 MTHFD2L SOCS6 RPS6KB1 IRF1 SOAT1 RPS27 HNRNPU RPL7 IFIH1 MAPK13 RHOU NR2F6 LGALS8 CAPRIN1 GPSM2 BAZ1A RGN FCGR2B INKA2
CYP7A1 HSP90AA1 NEDD9 HDC PROC H6PD CCL19 GNA13 TSC1 NLRP3 SPRR1A TGFB1I1 AGRN EPG5 LCT MYL12A ALDH2 PRPF40A MED10 ZDHHC14 BICD2 ARHGAP17 OSTC SH3BP2 LYPLAL1
PPARD GLIPR1 NAT8 CALU FZD7 DLG1 EIF3B MAP4K4 DBF4 TPM2 NDUFS1 SLC25A5 NFIC STIP1 RELB UGCG ABCC6 CDK6 CFB PFKFB3 DIO1 TIPARP PLAU IFI30 CLCN3
EIF1 IRAK2 TM4SF1 IFITM3 SLC25A1 DUSP2 IRAG2 SSB TRRAP IARS1 CMTM7 SLC2A8 EIF4H ARMCX5 MAP3K1 STOM HNMT DDB2 ANKRD37 SHMT2 FLNB HIGD1A IVD TREX1 BCL10
CCNL1 NFKBIB HK2 SELENBP1 RXRG TYMS NR1I2 NTN4 P2RX5 PTGES3 GAB2 SOBP HNRNPH3 TCEAL8 ECHDC3 EIF6 DNAJC7 RPS18 ANKRA2 PLA2G4A MME TNFSF11 AZIN1 PSMB10 ANKRD12
NIBAN1 PTHLH ACAA2 TMPO TPM3 ATF6 GSTM5 HAL ALOX5 STMN1 TP53I3 ENDOG RAC2 CHORDC1 ILK VDAC2 STAT2 ATP7B IL11 SKP2 PLPP3 ADRB2 ART4 NACA OS9
HNRNPC RGS12 PGM2 DPYS RALGAPA1 SMARCD2 MBD4 RXRA CEP89 SMAD3 IL33R HMBS ISYNA1 CEL SLCO2A1 SERPIND1 CAST LOXL1 WSB1 GLA BBC3 PDK2 PHYH EPOR DST
FLNA BAMBI PLS3 ENPP1 PIGA CRYZ KL LY6E TMCC1 RUFY3 CTDSPL TRIAP1 PI4K2B PRPSAP1 MYLK NFIL3 TGFA TDO2 AGTR1 NUSAP1 TNFRSF1A BUB1 ECH1 GUSB GFOD1
C8A MYADM H2AZ2 BMP2K REEP3 LARP6 UBE2K FASTKD4 HEATR1 ZCCHC2 SLC48A1 SEMA4D PIP5K1B FZR1 TGM2 DIMT1 TOM1L2 HNRNPUL1 YWHAB DNAJB6 RPS6KA1 SRSF2 MTF1 PDCD4 LTF
DCN GLO1 PLSCR1 ANKRD1 EFEMP1 TNFAIP2 TUBA4A FBL HLA-DQB1 NIT1 BLVRA DNASE1 RGL1 DOCK4 CHTF18 PTP4A3 TIFA ATP5F1B FST YWHAG NFATC1 NCOR2 PIK3CA FNDC4 GIPC1
PPAN FADD MACROH2A1 LAMP2 NPR3 NR2F1 MIXL1 TNFAIP6 TOB1 DLD NECTIN2 COQ8A ASF1B ARID2 RPL24 ABCG5 DDC PCSK9 PAICS TFF3 CLDN3 IL7 SLC22A5 CCNG2 TSPO
SERPINA1 SLC29A3 FOXN3 TIAL1 ARL6IP1 MUTYH DNAJC2 RPS14 ARL5B SSBP1 MOCOS SATB1 IGF2R PAWR POLB TRAF1 POLA1 SRSF1 IL18 SLAMF1 LY6G6C MX1 NRAS FOXA2 SLC6A9
MCM3AP ANKRD13C-DT RAPGEF2 MAPK4 OSM DDX39A ARHGAP22 PRP4K SACK1D VASN VDR PVR CPE NCAPG MALAT1 OSMR UBE2T NDC80 ENPP2 ADCY9 CTSZ KNL1 GALNT10 GALNT3 TLN2
SERPINF2 ASIC1 ETHE1 BTG1 HES1 PLD3 KLF7 KLF4 SDHC KHK TMEM140 RBM12 SLC39A8 CKS1B ALDH1B1 MAPKAPK2 GPER1 GNAI1 ORM1 SLC8A1 FGFR4 ADH1A SLC6A6 SLC6A8 INHBB
IL7R NFIA H2BC3 CSF2RA PIK3C2A TIMM9 TDRD7 TUBB4B EHD1 TBX21 NDUFS3 WNT11 FARP1 TTR RPS5 SEC62 MGP NAT1 PNP S100G ID4 ITPR1 BCL3 RBM25 EFHD2
CSRNP1 BAIAP2L1 RPA3 COL11A1 LPXN COMTD1 RFC3 NCAM1 PMS1 CDC27 ZFAND5 ABCF2 DPP3 MSMO1 DDI2 PWP1 IRGM F2RL1 TMEM68 TMEM108 TAF6 ARRDC3 TNFRSF9 GSTM3 MCM6
COG5 DOK3 TTC17 CTSE MAP7 MAPKAPK3 WDR1 CAP2 H2BC4 RIT1 SRF EIF2AK3 AASS PICALM XRCC5 RNASE4 COL6A3 GUCY1A1 A2M ATM ABAT PHLDA2 INSR LIG1 POLE2
ATF5 TUBB6 RRAD ALDOB POLQ STXBP1 SLC25A30 PARD3 BDH2 ARL4D XPO1 STEAP1 GTPBP2 RAB20 RPL32 CAPNS1 RHOB INHBA BCL2L12 SIAH1 DDX42 NIPSNAP3A NR1D2 PLA2G2D MAT1A
BLTP3B DAB2 DBP TRIB1 NAALAD2 UBAP2 CCR1 TBC1D7 VASP BGLAP ZAP70 DDR2 CUL3 ATG7 YBX3 S100A13 CSTA DDAH2 PLEC ITGB4 UPP1 ATP2B1 FABP4 CASP4 LPL
HSPA4L CIRBP LAMC2 ACSL4 LPIN1 PAK2 CADPS2 VSNL1 CARHSP1 RPS20 SDHB PFN1 XAF1 MAG RPL10A ZDHHC23 PLEKHM1 GPR107 TASOR HMGN5 PEX11B SLC19A3 CCHCR1 AQP4 SDHA
C1QB F7 TMED2 TANK PRKCI SOS1 APOC2 HILPDA RORA RHBG LHB RARRES2 TPMT GMFB TRPV2 NDUFA7 PSMA6 HELLS IFITM2 OAS1 MBD1 SLC12A3 SLC41A2 PROX1 SLC2A5
PHIP AKR1C1 RND3 MGST3 ETS1 ACTA1 FUBP1 ACADSB IL4R TFDP2 RIGI SGK2 ACTR3 FTCD CD151 PZP SLC25A3 CRY1 OAF ESCO2 ARRDC2 ADTRP SLC75A1 MAD2L2 IL20RB
RPP40 RRP7A KCNJ10 ZNF395 CDK10 AFMID NPRL3 RTCA IFT27 SH3PXD2B ING4 POGLUT2 PROS1 ATP5F1A ALOX5AP ASPM BBLN IL13 FOXM1 ATRX BSCL2 PSMD4 ZFAND2A KPNA2 RBP4
TRIM16 CDH3 MAF RPL17 PSMB7 ETV4 RABGAP1L LIMA1 SNAI1 LTA GBP2 FXR2 KIF21A MAK RILPL2 HOOK1 GLOD4 CUEDC2 AKIRIN2 TM9SF3 SLFN5 CA14 IFNAR1 EARS2 SART3
MSH5 SEMA4G SKIL NRCAM ACY1 EFHD1 CLDND1 GULP1 NIFK ARRB1 EIF2S2 DAXX NISCH HEPH QTRT1 PCOLCE EI24 SDCBP PBK KIF11 MSH6 PRL CASP2 CTSS AQP9
NCOR1 CFL1 SLC1A3 DFFB XRCC6 PPAT HNRNPA3 SLC11A1 ADAM9 RPL3 UBE2L6 IL17RB PPP1CA TUBB GPAM SDC4 CXCL3 TUBB3 MYL9 FAM76B PABIR2 ZNF217 JAM3 RNASE6 FLOT2
PGGT1B EIF1AY SUSD2 TUBB1 MRPL2 APOLD1 VPS36 MOGAT2 SAP30L ITGA7 FANCG HNRNPA1 PRIM2 EMP2 CBX5 ATAD2 HSD17B11 SKAP2 TRAF4 PERP FBLN2 RPL27A FNBP1 RBBP8 ARF1
PRKCH DES ANXA4 CD40 RUNX2 PRICKLE3 LMNB1 NME1 GLUL PMEPA1 UNC5B GSDME SERPINB9 LGMN TUBA1B COMT HDAC5 BIN1 AK3 ASL SFXN1 E2F7 COL7A1 SYK RUNX3
GLI1 HIVEP1 DDX17 HNRNPDL CYP51A1 RPS2 TRIP6 CD83 PECAM1 NUDT9 HLA-DMB TCAP IGSF8 LPAR6 DBNDD2 CLPTM1 TPST2 TRIM36 ATP11A RPL22L1 VPS41 U2AF1 HEMK1 TOM1 DNMBP
LDB2 MMACHC MXI1 CYGB E2F3 ACSS2 COL6A2 NASP AGO2 FADS3 NET1 STEAP4 EPS8 SERBP1 ST3GAL1 PPP2CB DUSP8 XRCC1 SOX9 TOP1 UGDH CAPN2 EIF4E FCER1G SYNE1
CH25H OGA MAP3K7 GPT2 CRIP2 CSNK1D CMBL RBBP6 SRSF5 TBL1XR1 HK3 KRT20 EEIG2 ZFYVE16 TXNDC16 MLF2 GTPBP1 TBC1D8B TRAFD1 RUNDC3B CEMIP2 SF3B4 RBKS GJB2 ALDOC
CDCA7 OTC LPO PSMC3 ESR1 NEDD4 HSPA2 PLG AKR1A1 ZNF573 DDX47 SOWAHB S1PR4 STAT5B RBM17 ELOA RAB3GAP2 AGXT OPTN GPC1 TG ALDH5A1 DGCR8 DKC1 CSAD
ATP6V0D1 M6PR PGM1 DDX50 KAT2B HLA-DRB5 CEPT1 RNPS1 LIPA CDK5 MIP GBP6 SUCLG1 EPB41L3 ASTN2 GAS2L1 OSR1 NAPEPLD BLOC1S6 WBP4 SHOC2 FTH1 SEC11C SNX6 ZNF207
CEP68 ARID3A SOX6 PRRG4 ATP5PB PAN2 OSBPL8 IRS2 SOCS2 IL1R2 COX5B GLDC NT5DC2 EMP3 SLC13A3 ARL6IP5 TAGLN2 PTH EEF1A1 NCOA2 TAF7 P4HB DNMT3A MCM3 FERMT2
MYL4 NANOS1 PHKA2 SLC17A2 TMEM33 TIGAR PTBP2 IGF2BP2 MANBA PBX3 CDK12 ASCC3 SLCO4C1 SPRR1B SLC25A45 PDZK1IP1 COMMD3 LEAP2 MT1F SPON1 ASPA NME2 PDLIM1 KPNB1 CELF2
GDA SLC25A10 MTSS1 PPM1D PGRMC1 CSF1 CSF3 AR DCXR BAG3 LCP1 H3-4 PYGM PRKAA1 SLCO1B3 ZBTB20 PSMD12 BDH1 PPP1R10 UGT1A9 EMILIN1 MCOLN2 SDCCAG8 SLC6A20 CTTNBP2NL
RBCK1 PREPL GNG4 MT1M MED31 RBM8A DGKG CHD7 COPZ2 UBE2V2 ORAI1 BATF DCUN1D4 TRIM14 KBTBD11 RMND5A ZNF443 ACYP1 MUSTN1 KRT86 SELENOK ALDH3A1 FGFR1OP2 HSD17B4 PEG10
PPP6R2 OPRPN ATE1 CCDC88A DMPK SPCS1 SERPINB5 HDAC2 SLC39A4 ATP6V1A TPT1 IVL CCT2 ITGB3 ATP1B1 EDNRB PSMB2 USP18 TXNL1 AS3MT PTPN6 SLC25A25 FABP5 TPD52 CSRP3
MYH7 BAG6 ZC3H12A HCLS1 CSTF2 CPSF6 PSME2 DDX3Y NACC2 BEX1 MRPL13 HNRNPD TTLL12 OSER1 SH3YL1 EBI3 CCDC86 RCL1 SLC25A11 CD320 ABHD11 TPI1 SORT1 DYNLL1 FUS
SLC37A4 CSRP2 IFIT2 SMC2 KIF20A DHCR24 PDCL3 RGS5 OGT IGFALS GYPC OSR2 SLC5A1 SEPTIN2 ATP6V0E2 POLD1 PLEK2 DUSP9 PHACTR2 BUB3 NIF3L1 CD99L2 REST DDX39B SYTL2
UBR4 SLC25A23 IFT80 S100A3 SLC30A5 OSBPL3 PARP9 PEX3 TBCE GON4L MMRN2 KMT5C PTCHD4 FAM135A UNC5CL ACLY THRSP APOC1 CSNK1A1 TCF19 TST NQO2 ENC1 EIF1AX ARF3
TCOF1 CLINT1 KIFC3 IPO5 RAB7A EZH1 GTPBP4 ACIN1 PRODH2 TINAGL1 PPP1R15B PCBP1 PLEKHA2 SNU13 ADRA2B FKBP10 ABLIM3 PPA2 GFM1 AGXT2 AMOTL2 STT3A SCAF11 CLPX GSTO2
LONRF3 SEPTIN9 MYO7A PDE9A CREB3L3 SFRP1 FOXP1 PSMA1 S100A6 TNS1 SLC16A6 RBBP4 TMPRSS2 SLC6A4 PDE4B FKBP1A CKAP2 IL12A AHCY BARD1 GNB1 SPAG5 PRKAA2 IRAK1 CPS1
NCOA1 BECN1 AEBP1 EIF4E2 ATP6V1C1 FLRT3 FCHSD2 WWP1 TMBIM1 SMAD9 HSPB3 RPRM BAG4 SP100 TK2 STAG1 RCN3 PNKD H2BC12 TFB1M RRAGC PGC APOBEC1 RPL28 APH1B
PDSS1 ALG2 NUDC METRNL ASF1A COL9A3 CHMP1A TBC1D9B IL2RA PLIN2 LY6G6D UTS2R CLK1 WARS1 NUF2 CTDNEP1 CD63 FBXO5 TCP1 CELA3B ECSIT AKAP9 SASH3 GATA2

Set: Hemolysis
Link: http://ctdbase.org/detail.go?type=disease&acc=MESH:D006461
